# Increased double-negative T cell number

Organism: Homo sapiens
Source: Human Phenotype Ontology gene annotations

Abnormal increase of double negative (DN) CD3+CD4-CD8- T cells, measured as percentage of total CD3+ T cells in the blood, compared to a reference range for a given sex and age-group. These are usually measured within the TCR alpha/beta positive population.

Genes with this phenotype in their diseases (5):
- CASP10 (caspase 10): autoimmune lymphoproliferative syndrome type 2A (OMIM:603909, 1/1); Autoimmune lymphoproliferative syndrome (ORPHA:3261, frequent)
- FAS (Fas cell surface death receptor): Autoimmune lymphoproliferative syndrome (ORPHA:3261, frequent); autoimmune lymphoproliferative syndrome type 1 (OMIM:601859)
- FASLG (Fas ligand): Autoimmune lymphoproliferative syndrome (ORPHA:3261, frequent); autoimmune lymphoproliferative syndrome type 1 (OMIM:601859)
- PIK3CG (phosphatidylinositol-4,5-bisphosphate 3-kinase catalytic subunit gamma): immunodeficiency 97 with autoinflammation (OMIM:619802, 1/1)
- WAS (WASP actin nucleation promoting factor): Wiskott-Aldrich syndrome (OMIM:301000, 1/1)

Identifier: HP:0002851
Synonyms: Elevated double-negative T cell proportion; Elevated proportion of CD4-negative, CD8-negative T cells; Increased number of CD4-/CD8- T cells expressing alpha/beta T-cell receptors
Parent terms: is a Abnormal double-negative T cell proportion
